Organism: Homo sapiens
Source: Enrichr library PFOCR Pathways 2023
Set type: genes read from a pathway figure of a published paper
Resource: https://pfocr.wikipathways.org/

Genes (13):
SMAD4, TLR4, STAT3, CD44, CDH17, MYD88, BCL2, MAX, GSK3B, GKN1, APC, HIF1A, RASSF1

Gene set: PMC5411440 F1
Study: PMC5411440
